Organism: Rattus norvegicus
Source: miEAA, GO Annotations indirect mature

microRNAs (2):
- rno-miR-290
- rno-miR-93-5p

microRNA set: negative regulation of cellular response to hypoxia (GO:1900038)
